# dystonia 31

Organism: Mus musculus
Source: Alliance of Genome Resources disease annotations
Evidence codes: IEA electronic annotation

A dystonia characterized by age at onset ranges from childhood to young adulthood with involuntary muscle twisting movements and postural abnormalities affecting the upper and lower limbs, neck, face, and trunk. Some patients may have orofacial dyskinesia resulting in articulation and swallowing difficulties that has material basis in homozygous or compound heterozygous mutation in the AOPEP gene on chromosome 9q22.

Associated genes (1):
- Aopep (aminopeptidase O): implicated via orthology, IEA based on AOPEP (Hsa)

Identifier: DOID:0060938
Synonyms: DYT31; Zech-Boesch syndrome
Parent terms: is a autosomal recessive disease; is a dystonia
